BNIP2 (Homo sapiens): relations recorded in MSigDB transcription factor motif sets

BNIP2 has its expression controlled by ELK1; GABPA; GABPB2; HIF1A; LEF1; MYOD1; NR3C1; REPIN1; SP1; ZBTB14.